Organism: Homo sapiens
Source: miEAA, NPInter mature

microRNAs (19):
hsa-miR-485-3p, hsa-miR-4307, hsa-miR-501-3p, hsa-miR-760, hsa-miR-1251-5p, hsa-miR-539-3p, hsa-miR-149-3p, hsa-miR-500a-3p, hsa-miR-3064-3p, hsa-miR-193b-3p, hsa-miR-607, hsa-miR-338-3p, hsa-miR-362-3p, hsa-miR-218-1-3p, hsa-miR-500b-5p, hsa-miR-6504-3p, hsa-miR-33a-3p, hsa-miR-2113, hsa-miR-203a-3p

microRNA set: RPL12
